Organism: Arabidopsis thaliana
Source: Gene Ontology annotations
Aspect: biological process
Evidence codes: IBA biological aspect of ancestor; IEA electronic annotation; IPI physical interaction

Genes annotated directly (3):
- AT5G13240 (transcription regulator): involved in, IEA; IBA
- MSI1 (Transducin/WD40 repeat-like superfamily protein): acts upstream of or within, IPI with RBR1 PMID:18700816
- RBR1 (retinoblastoma-related 1): acts upstream of or within, IPI with MSI1 PMID:18700816

GO term: negative regulation of transcription by RNA polymerase III
Any process that stops, prevents, or reduces the frequency, rate or extent of transcription mediated by RNA polymerase III.
Identifier: GO:0016480
Synonyms: down regulation of transcription from RNA polymerase III promoter; down-regulation of transcription from RNA polymerase III promoter; downregulation of transcription from RNA polymerase III promoter; negative regulation of transcription from Pol III promoter; negative regulation of transcription from RNA polymerase III promoter
Parent terms: is a regulation of transcription by RNA polymerase III; is a negative regulation of DNA-templated transcription
Regulates: negatively regulates transcription by RNA polymerase III
